Organism: Homo sapiens
Source: DisGeNET, all sources
Class: Disease or Syndrome

Score 0.3 or more (1):
NOS3

Score 0.1 to 0.3 (40):
AGTR1 ACE ADRB1 AGTR2 AVPR1A EIF4G2 FN1 G6PD GJA1 GJA5 CXCR3 CXCL10 LAMA2 MPO NOS1 PDGFA PRL PTGER3 PTGS1 RELA SLC9A1 SLC9A3 SPP1 HDAC8 YY1AP1
COL3A1 ELN GTF2I LIMK1 PKD1 REN RFC2 STAT1 CLIP2 ALMS1 BAZ1B GTF2IRD1 FIG4 TBL2 VAC14

Score below 0.1, mostly text-mined (37):
- ACE2 (angiotensin converting enzyme 2)
- ATM (ATM serine/threonine kinase)
- APLN (apelin)
- SLC33A1 (solute carrier family 33 member 1)
- PGR-AS1 (PGR antisense RNA 1)
- AGT (angiotensinogen)
- MAS1 (MAS1 proto-oncogene, G protein-coupled receptor)
- MMP2 (matrix metallopeptidase 2)
- TNF (tumor necrosis factor)
- ACR (acrosin)
- ADM (adrenomedullin)
- ANGPT1 (angiopoietin 1)
- ANGPT2 (angiopoietin 2)
- APOE (apolipoprotein E)
- VPS51 (VPS51 subunit of GARP complex)
- CAPN1 (calpain 1)
- COL4A1 (collagen type IV alpha 1 chain)
- CRP (C-reactive protein)
- HCRT (hypocretin neuropeptide precursor)
- HMOX1 (heme oxygenase 1)
- IL11 (interleukin 11)
- JAK2 (Janus kinase 2)
- KLK1 (kallikrein 1)
- SMAD3 (SMAD family member 3)
- MIF (macrophage migration inhibitory factor)
- NPPB (natriuretic peptide B)
- NPR3 (natriuretic peptide receptor 3)
- MAPK3 (mitogen-activated protein kinase 3)
- PTGS2 (prostaglandin-endoperoxide synthase 2)
- SCNN1B (sodium channel epithelial 1 subunit beta)
- CCL2 (C-C motif chemokine ligand 2)
- CX3CL1 (C-X3-C motif chemokine ligand 1)
- TGFB1 (transforming growth factor beta 1)
- TM7SF2 (transmembrane 7 superfamily member 2)
- TNFRSF1A (TNF receptor superfamily member 1A)
- SUCNR1 (succinate receptor 1)
- TRPM8 (transient receptor potential cation channel subfamily M member 8)

Disease: Hypertension, Renovascular
UMLS: C0020545
